Organism: Mus musculus
Source: miEAA, GO Annotations indirect mature

microRNAs (35):
- mmu-miR-3470b
- mmu-miR-3085-3p
- mmu-miR-3089-5p
- mmu-miR-370-3p
- mmu-miR-10a-5p
- mmu-miR-3092-3p
- mmu-miR-3064-5p
- mmu-miR-24-3p
- mmu-miR-3106-5p
- mmu-miR-669c-3p
- mmu-miR-129-1-3p
- mmu-miR-467f
- mmu-miR-466q
- mmu-miR-125a-3p
- mmu-miR-129-2-3p
- mmu-miR-339-5p
- mmu-miR-335-3p
- mmu-miR-1195
- mmu-miR-1896
- mmu-miR-5125
- mmu-miR-3082-5p
- mmu-miR-709
- mmu-miR-5113
- mmu-miR-152-3p
- mmu-miR-466f-3p
- mmu-miR-298-5p
- mmu-miR-148b-3p
- mmu-miR-324-3p
- mmu-miR-10b-5p
- mmu-miR-3471
- mmu-miR-672-3p
- mmu-miR-706
- mmu-miR-128-3p
- mmu-miR-148a-3p
- mmu-miR-3087-3p

microRNA set: proteasome core complex (GO:0005839)
